D-263MG
Homo sapiens, Harmonizome dataset Sanger Dependency Map Cancer Cell Line Proteomics

Link: https://cellmodelpassports.sanger.ac.uk/passports/SIDM00732
Set type: cell line
Association: gene-cell line associations by differential expression of genes across cell lines
Measurement: protein expression by mass spectrometry

Higher abundance (97):
- DLGAP5 (DLG associated protein 5)
- PRRX1 (paired related homeobox 1)
- EMD (emerin)
- COL6A1 (collagen type VI alpha 1 chain)
- SYNJ2BP (synaptojanin 2 binding protein)
- SNRPC (small nuclear ribonucleoprotein polypeptide C)
- LMF2 (lipase maturation factor 2)
- ATP2B4 (ATPase plasma membrane Ca2+ transporting 4)
- GNA11 (G protein subunit alpha 11)
- SNRNP70 (small nuclear ribonucleoprotein U1 subunit 70)
- FBLL1 (fibrillarin like rRNA 2'-O-methyltransferase 1)
- SNRPD3 (small nuclear ribonucleoprotein D3 polypeptide)
- COL6A3 (collagen type VI alpha 3 chain)
- SUN2 (Sad1 and UNC84 domain containing 2)
- B3GAT3 (beta-1,3-glucuronyltransferase 3)
- GLT8D1 (glycosyltransferase 8 domain containing 1)
- VMA21 (vacuolar ATPase assembly factor VMA21)
- SART1 (spliceosome associated factor 1, recruiter of U4/U6.U5 tri-snRNP)
- ATL3 (atlastin GTPase 3)
- TXN2 (thioredoxin 2)
- HNRNPUL2 (heterogeneous nuclear ribonucleoprotein U like 2)
- RAB23 (RAB23, member RAS oncogene family)
- ARMCX2 (armadillo repeat containing X-linked 2)
- KIAA2013 (KIAA2013)
- EXOSC7 (exosome component 7)
- EXOSC4 (exosome component 4)
- RRP9 (ribosomal RNA processing 9, U3 small nucleolar RNA binding protein)
- WIPF1 (WAS/WASL interacting protein family member 1)
- ARPC1A (actin related protein 2/3 complex subunit 1A)
- VASN (vasorin)
- STX12 (syntaxin 12)
- TNC (tenascin C)
- P3H1 (prolyl 3-hydroxylase 1)
- TECPR2 (tectonin beta-propeller repeat containing 2)
- SNRPA (small nuclear ribonucleoprotein polypeptide A)
- SF3B2 (splicing factor 3b subunit 2)
- SLC1A5 (solute carrier family 1 member 5)
- CENPF (centromere protein F)
- SLC4A7 (solute carrier family 4 member 7)
- FZD7 (frizzled class receptor 7)
- GSK3A (glycogen synthase kinase 3 alpha)
- TTN (titin)
- CPSF7 (cleavage and polyadenylation specific factor 7)
- LRRC59 (leucine rich repeat containing 59)
- ITGA5 (integrin subunit alpha 5)
- DDX50 (DExD-box helicase 50)
- NUB1 (negative regulator of ubiquitin like proteins 1)
- VDAC3 (voltage dependent anion channel 3)
- SPESP1 (sperm equatorial segment protein 1)
- HSPG2 (heparan sulfate proteoglycan 2)
- CDC5L (cell division cycle 5 like)
- PPIG (peptidylprolyl isomerase G)
- PRPF19 (pre-mRNA processing factor 19)
- COL1A1 (collagen type I alpha 1 chain)
- JAGN1 (jagunal vesicle mediated transporter 1)
- SF3B1 (splicing factor 3b subunit 1)
- DDX3Y (DEAD-box helicase 3 Y-linked)
- ACSL4 (acyl-CoA synthetase long chain family member 4)
- DPM3 (dolichyl-phosphate mannosyltransferase subunit 3, regulatory)
- TIPE3 (TNF alpha induced protein 8 like 3)
- TIMM8A (translocase of inner mitochondrial membrane 8A)
- BAZ2A (bromodomain adjacent to zinc finger domain 2A)
- PLAUR (plasminogen activator, urokinase receptor)
- NPR2 (natriuretic peptide receptor 2)
- EXOSC6 (exosome component 6)
- COX16 (cytochrome c oxidase assembly factor COX16)
- ZBTB18 (zinc finger and BTB domain containing 18)
- GNB1 (G protein subunit beta 1)
- MED29 (mediator complex subunit 29)
- FBLN1 (fibulin 1)
- YTHDF3 (YTH N6-methyladenosine RNA binding protein F3)
- AK6 (adenylate kinase 6)
- DPM1 (dolichyl-phosphate mannosyltransferase subunit 1, catalytic)
- TMEM109 (transmembrane protein 109)
- PFKFB2 (6-phosphofructo-2-kinase/fructose-2,6-biphosphatase 2)
- AAAS (aladin WD repeat nucleoporin)
- SF3B4 (splicing factor 3b subunit 4)
- SNRPA1 (small nuclear ribonucleoprotein polypeptide A')
- COL6A2 (collagen type VI alpha 2 chain)
- DDX18 (DEAD-box helicase 18)
- TSR1 (TSR1 ribosome maturation factor)
- GNAI3 (G protein subunit alpha i3)
- STX10 (syntaxin 10)
- MYBBP1A (MYB binding protein 1a)
- SLC25A6 (solute carrier family 25 member 6)
- RNF169 (ring finger protein 169)
- FN1 (fibronectin 1)
- C11orf68 (chromosome 11 open reading frame 68)
- ATAD3B (ATPase family AAA domain containing 3B)
- PIR (pirin)
- STRBP (spermatid perinuclear RNA binding protein)
- RAB5A (RAB5A, member RAS oncogene family)
- STEAP3 (STEAP3 metalloreductase)
- GATAD1 (GATA zinc finger domain containing 1)
- BANF1 (barrier to autointegration nuclear assembly factor 1)
- ALKBH5 (alkB homolog 5, RNA demethylase)
- TIMM13 (translocase of inner mitochondrial membrane 13)

Lower abundance (98):
- ABRACL (ABRA C-terminal like)
- ADAM1A (ADAM metallopeptidase domain 1A (pseudogene))
- AGO4 (argonaute RISC component 4)
- AKR7A2 (aldo-keto reductase family 7 member A2)
- ALDH3A2 (aldehyde dehydrogenase 3 family member A2)
- ALDH5A1 (aldehyde dehydrogenase 5 family member A1)
- ALG2 (ALG2 alpha-1,3/1,6-mannosyltransferase)
- AP3B1 (adaptor related protein complex 3 subunit beta 1)
- ARL6IP4 (ARF like GTPase 6 interacting protein 4)
- ATG16L1 (autophagy related 16 like 1)
- ATL1 (atlastin GTPase 1)
- ATP6V0A1 (ATPase H+ transporting V0 subunit a1)
- ATP6V0D1 (ATPase H+ transporting V0 subunit d1)
- ATP6V1A (ATPase H+ transporting V1 subunit A)
- ATP6V1G1 (ATPase H+ transporting V1 subunit G1)
- C11orf16 (chromosome 11 open reading frame 16)
- CALML3 (calmodulin like 3)
- CC2D1B (coiled-coil and C2 domain containing 1B)
- CCDC43 (coiled-coil domain containing 43)
- CDH1 (cadherin 1)
- CEP97 (centrosomal protein 97)
- CGNL1 (cingulin like 1)
- CLEC11A (C-type lectin domain containing 11A)
- CNDP2 (carnosine dipeptidase 2)
- CSTB (cystatin B)
- DCUN1D1 (defective in cullin neddylation 1 domain containing 1)
- DNAJB2 (DnaJ heat shock protein family (Hsp40) member B2)
- DNAJC21 (DnaJ heat shock protein family (Hsp40) member C21)
- ERI3 (ERI1 exoribonuclease family member 3)
- ERVK-5 (endogenous retrovirus group K member 5)
- FABP6 (fatty acid binding protein 6)
- FN3K (fructosamine 3 kinase)
- FNTA (farnesyltransferase, CAAX box, subunit alpha)
- GALNT1 (polypeptide N-acetylgalactosaminyltransferase 1)
- GCA (grancalcin)
- GLOD4 (glyoxalase domain containing 4)
- GLRX (glutaredoxin)
- GMEB2 (glucocorticoid modulatory element binding protein 2)
- GTF3C1 (general transcription factor IIIC subunit 1)
- GTPBP3 (GTP binding protein 3, mitochondrial)
- HAGH (hydroxyacylglutathione hydrolase)
- HFE (homeostatic iron regulator)
- HMGCS1 (3-hydroxy-3-methylglutaryl-CoA synthase 1)
- HSPA1L (heat shock protein family A (Hsp70) member 1 like)
- IL6ST (interleukin 6 cytokine family signal transducer)
- INSR (insulin receptor)
- INTS9 (integrator complex subunit 9)
- ISOC1 (isochorismatase domain containing 1)
- KCTD5 (potassium channel tetramerization domain containing 5)
- KMT2B (lysine methyltransferase 2B)
- LAGE3 (L antigen family member 3)
- MBNL1 (muscleblind like splicing regulator 1)
- METTL1 (methyltransferase 1, tRNA methylguanosine)
- MOSPD2 (motile sperm domain containing 2)
- MSI2 (musashi RNA binding protein 2)
- MSLN (mesothelin)
- NDC80 (NDC80 kinetochore complex component)
- NPEPPS (aminopeptidase puromycin sensitive)
- NUDCD1 (NudC domain containing 1)
- OSBP2 (oxysterol binding protein 2)
- PLEKHG4B (pleckstrin homology and RhoGEF domain containing G4B)
- PLS1 (plastin 1)
- PLXNA1 (plexin A1)
- PNPO (pyridoxamine 5'-phosphate oxidase)
- POLR3D (RNA polymerase III subunit D)
- PPP1R10 (protein phosphatase 1 regulatory subunit 10)
- PPP2R5D (protein phosphatase 2 regulatory subunit B'delta)
- RAB22A (RAB22A, member RAS oncogene family)
- RAB9A (RAB9A, member RAS oncogene family)
- RABGGTB (Rab geranylgeranyltransferase subunit beta)
- RAPGEF2 (Rap guanine nucleotide exchange factor 2)
- RBBP6 (RB binding protein 6, ubiquitin ligase)
- RBM3 (RNA binding motif protein 3)
- SDSL (serine dehydratase like)
- SEC61A1 (SEC61 translocon subunit alpha 1)
- SET (SET nuclear proto-oncogene)
- SMAD5 (SMAD family member 5)
- SNX5 (sorting nexin 5)
- STK4 (serine/threonine kinase 4)
- STX17 (syntaxin 17)
- SUMO1 (small ubiquitin like modifier 1)
- SYT5 (synaptotagmin 5)
- TBC1D4 (TBC1 domain family member 4)
- TBC1D5 (TBC1 domain family member 5)
- TDRKH (tudor and KH domain containing)
- THYN1 (thymocyte nuclear protein 1)
- TPD52 (tumor protein D52)
- TRAJ9 (T cell receptor alpha joining 9)
- TTC33 (tetratricopeptide repeat domain 33)
- TXNL1 (thioredoxin like 1)
- UBE2C (ubiquitin conjugating enzyme E2 C)
- UBE2O (ubiquitin conjugating enzyme E2 O)
- UBE2Q1 (ubiquitin conjugating enzyme E2 Q1)
- UNC45A (unc-45 myosin chaperone A)
- UQCC1 (ubiquinol-cytochrome c reductase complex assembly factor 1)
- VLDLR (very low density lipoprotein receptor)
- VTI1A (vesicle transport through interaction with t-SNAREs 1A)
- ZNF148 (zinc finger protein 148)
